GO term: regulation of epithelial cell migration
Species: Canis lupus familiaris
Database: Gene Ontology annotations
Description: Any process that modulates the frequency, rate or extent of epithelial cell migration.
Identifier: GO:0010632
Parent terms: is a regulation of cell migration; is a regulation of multicellular organismal process
Regulates: regulates epithelial cell migration
Child terms with annotated genes: negative regulation of epithelial cell migration (5); positive regulation of epithelial cell migration (25); regulation of keratinocyte migration (6)
Aspect: biological process
Evidence codes: IEA electronic annotation

Genes annotated directly (2):
- SASH1 (SAM and SH3 domain containing 1): involved in, IEA
- CORO1C (coronin 1C): involved in, IEA

Further genes annotated to more specific terms (29):
BMPR2 CTSH DOCK5 DUSP10 EPB41L4B FGF10 GNG2 HBEGF HDAC6 HIF1A IFNG MMP9 MTOR PATJ PLCG1 PLCG2 PRKCE PTEN PTPN23 PTPRG RAB11A RAB25 RREB1 RTN4 SCRIB
SOX9 TGFB2 VIL1 VIM
